Organism: Homo sapiens
Source: Probes & Drugs

Targets (5):
- AURKB (aurora kinase B): cellular pActivity 5.5
- FLT3 (fms related receptor tyrosine kinase 3): cellular pActivity 5.3
- RET (ret proto-oncogene): cellular pActivity 6.7
- ULK1 (unc-51 like autophagy activating kinase 1): cellular pActivity 8.7
- ULK2 (unc-51 like autophagy activating kinase 2): cellular pActivity 8.7

Compound: MR-2088
